Organism: Homo sapiens
Source: miEAA, GO Annotations indirect mature

microRNAs (323):
hsa-let-7a-2-3p, hsa-let-7a-5p, hsa-let-7b-5p, hsa-let-7c-3p, hsa-let-7e-5p, hsa-let-7g-3p, hsa-miR-1-3p, hsa-miR-1-5p, hsa-miR-106a-5p, hsa-miR-106b-3p, hsa-miR-106b-5p, hsa-miR-1182, hsa-miR-1183, hsa-miR-1225-3p, hsa-miR-1226-3p, hsa-miR-1233-3p, hsa-miR-1233-5p, hsa-miR-1238-3p, hsa-miR-1249-5p, hsa-miR-1251-3p, hsa-miR-125a-5p, hsa-miR-125b-5p, hsa-miR-1262, hsa-miR-127-5p, hsa-miR-1271-5p,
hsa-miR-1273h-5p, hsa-miR-1285-3p, hsa-miR-1291, hsa-miR-1293, hsa-miR-1297, hsa-miR-1301-3p, hsa-miR-1303, hsa-miR-1304-3p, hsa-miR-1305, hsa-miR-130a-3p, hsa-miR-130b-3p, hsa-miR-1322, hsa-miR-133a-3p, hsa-miR-134-5p, hsa-miR-140-3p, hsa-miR-142-3p, hsa-miR-1468-3p, hsa-miR-149-3p, hsa-miR-151a-3p, hsa-miR-155-5p, hsa-miR-15a-5p, hsa-miR-15b-5p, hsa-miR-16-5p, hsa-miR-17-5p, hsa-miR-182-5p,
hsa-miR-185-5p, hsa-miR-18a-3p, hsa-miR-1908-5p, hsa-miR-192-3p, hsa-miR-192-5p, hsa-miR-193b-3p, hsa-miR-194-3p, hsa-miR-195-5p, hsa-miR-197-3p, hsa-miR-19a-3p, hsa-miR-19a-5p, hsa-miR-19b-1-5p, hsa-miR-19b-2-5p, hsa-miR-19b-3p, hsa-miR-204-5p, hsa-miR-2052, hsa-miR-20a-5p, hsa-miR-20b-3p, hsa-miR-20b-5p, hsa-miR-2115-3p, hsa-miR-214-5p, hsa-miR-215-5p, hsa-miR-216b-3p, hsa-miR-218-5p, hsa-miR-222-3p,
hsa-miR-2276-3p, hsa-miR-2278, hsa-miR-23b-3p, hsa-miR-24-3p, hsa-miR-2681-5p, hsa-miR-26a-5p, hsa-miR-26b-5p, hsa-miR-296-5p, hsa-miR-301a-3p, hsa-miR-301b-3p, hsa-miR-302a-5p, hsa-miR-3074-3p, hsa-miR-30a-5p, hsa-miR-30b-3p, hsa-miR-30b-5p, hsa-miR-30c-5p, hsa-miR-30d-5p, hsa-miR-30e-5p, hsa-miR-3118, hsa-miR-3144-3p, hsa-miR-3154, hsa-miR-3159, hsa-miR-3162-3p, hsa-miR-3163, hsa-miR-3164,
hsa-miR-3185, hsa-miR-3187-5p, hsa-miR-320a-3p, hsa-miR-324-3p, hsa-miR-331-3p, hsa-miR-335-5p, hsa-miR-33a-3p, hsa-miR-342-3p, hsa-miR-34a-3p, hsa-miR-34a-5p, hsa-miR-34c-3p, hsa-miR-361-5p, hsa-miR-3611, hsa-miR-3613-3p, hsa-miR-3616-5p, hsa-miR-3620-3p, hsa-miR-3622b-5p, hsa-miR-363-5p, hsa-miR-3650, hsa-miR-3662, hsa-miR-3665, hsa-miR-3666, hsa-miR-3689a-3p, hsa-miR-3689b-3p, hsa-miR-3689c,
hsa-miR-3689d, hsa-miR-3714, hsa-miR-371a-5p, hsa-miR-371b-5p, hsa-miR-372-5p, hsa-miR-373-3p, hsa-miR-373-5p, hsa-miR-375-3p, hsa-miR-377-3p, hsa-miR-378a-5p, hsa-miR-3909, hsa-miR-410-3p, hsa-miR-424-5p, hsa-miR-4255, hsa-miR-4281, hsa-miR-4286, hsa-miR-4287, hsa-miR-4292, hsa-miR-4295, hsa-miR-4297, hsa-miR-4326, hsa-miR-4328, hsa-miR-4446-5p, hsa-miR-4455, hsa-miR-4465,
hsa-miR-4469, hsa-miR-4477b, hsa-miR-4483, hsa-miR-451b, hsa-miR-454-3p, hsa-miR-454-5p, hsa-miR-455-3p, hsa-miR-4642, hsa-miR-4659a-3p, hsa-miR-4659b-3p, hsa-miR-4660, hsa-miR-4662a-3p, hsa-miR-4670-3p, hsa-miR-4671-3p, hsa-miR-4685-3p, hsa-miR-4695-3p, hsa-miR-4701-3p, hsa-miR-4710, hsa-miR-4727-5p, hsa-miR-4728-5p, hsa-miR-4755-5p, hsa-miR-4762-5p, hsa-miR-4768-3p, hsa-miR-4772-3p, hsa-miR-4776-3p,
hsa-miR-4778-3p, hsa-miR-4782-3p, hsa-miR-4795-5p, hsa-miR-4802-5p, hsa-miR-483-3p, hsa-miR-484, hsa-miR-485-3p, hsa-miR-485-5p, hsa-miR-493-5p, hsa-miR-494-3p, hsa-miR-497-5p, hsa-miR-5001-3p, hsa-miR-5006-3p, hsa-miR-500a-3p, hsa-miR-501-3p, hsa-miR-502-3p, hsa-miR-5093, hsa-miR-5094, hsa-miR-510-3p, hsa-miR-513c-5p, hsa-miR-514b-5p, hsa-miR-5187-3p, hsa-miR-5189-3p, hsa-miR-5189-5p, hsa-miR-518c-5p,
hsa-miR-519d-3p, hsa-miR-520d-5p, hsa-miR-521, hsa-miR-524-5p, hsa-miR-539-3p, hsa-miR-548aj-5p, hsa-miR-548an, hsa-miR-548aw, hsa-miR-548f-5p, hsa-miR-548g-5p, hsa-miR-548x-5p, hsa-miR-5581-3p, hsa-miR-5581-5p, hsa-miR-5584-5p, hsa-miR-5684, hsa-miR-5690, hsa-miR-5692a, hsa-miR-5693, hsa-miR-5697, hsa-miR-573, hsa-miR-577, hsa-miR-579-3p, hsa-miR-584-3p, hsa-miR-595, hsa-miR-6073,
hsa-miR-6080, hsa-miR-612, hsa-miR-615-3p, hsa-miR-616-5p, hsa-miR-625-5p, hsa-miR-635, hsa-miR-646, hsa-miR-651-3p, hsa-miR-6512-5p, hsa-miR-6515-5p, hsa-miR-657, hsa-miR-661, hsa-miR-663a, hsa-miR-664b-3p, hsa-miR-665, hsa-miR-671-5p, hsa-miR-6721-5p, hsa-miR-6724-5p, hsa-miR-6734-3p, hsa-miR-6735-3p, hsa-miR-6736-3p, hsa-miR-6736-5p, hsa-miR-6738-3p, hsa-miR-6741-5p, hsa-miR-6745,
hsa-miR-6748-3p, hsa-miR-6748-5p, hsa-miR-6749-3p, hsa-miR-6750-5p, hsa-miR-6752-3p, hsa-miR-6756-5p, hsa-miR-6766-5p, hsa-miR-6773-5p, hsa-miR-6774-5p, hsa-miR-6775-3p, hsa-miR-6778-5p, hsa-miR-6779-5p, hsa-miR-6780a-5p, hsa-miR-6784-3p, hsa-miR-6785-5p, hsa-miR-6787-3p, hsa-miR-6787-5p, hsa-miR-6791-5p, hsa-miR-6793-3p, hsa-miR-6795-3p, hsa-miR-6797-5p, hsa-miR-6799-5p, hsa-miR-6801-3p, hsa-miR-6804-3p, hsa-miR-6804-5p,
hsa-miR-6807-5p, hsa-miR-6810-3p, hsa-miR-6820-3p, hsa-miR-6822-5p, hsa-miR-6826-3p, hsa-miR-6838-5p, hsa-miR-6851-5p, hsa-miR-6852-3p, hsa-miR-6860, hsa-miR-6862-3p, hsa-miR-6865-3p, hsa-miR-6867-3p, hsa-miR-6872-3p, hsa-miR-6883-3p, hsa-miR-6883-5p, hsa-miR-6885-3p, hsa-miR-6886-3p, hsa-miR-6887-3p, hsa-miR-6890-3p, hsa-miR-6892-3p, hsa-miR-7106-5p, hsa-miR-7113-3p, hsa-miR-744-5p, hsa-miR-760, hsa-miR-769-3p,
hsa-miR-770-5p, hsa-miR-7843-3p, hsa-miR-7848-3p, hsa-miR-7854-3p, hsa-miR-7856-5p, hsa-miR-7977, hsa-miR-7978, hsa-miR-8068, hsa-miR-890, hsa-miR-891a-5p, hsa-miR-891b, hsa-miR-9-5p, hsa-miR-92a-3p, hsa-miR-92b-3p, hsa-miR-93-3p, hsa-miR-93-5p, hsa-miR-938, hsa-miR-939-3p, hsa-miR-940, hsa-miR-9500, hsa-miR-96-3p, hsa-miR-96-5p, hsa-miR-98-5p

microRNA set: proteasome binding (GO:0070628)
